20062080-Table1
Homo sapiens, Harmonizome dataset GeneSigDB Published Gene Signatures

Study: PMID:20062080
Link: http://genesigdb.org/genesigdb/signaturedetail.jsp?signatureId=20062080-Table1
Set type: PubMedID
Association: gene-PubMedID associations by PubMedID of publication reporting gene signature
Measurement: association by data aggregation

Genes (20):
CCN4, COL10A1, ERG, GALNT3, GATA3, GJA5, HBEGF, IGFBP2, LYN, LZTS1, MIR147B, RASGRF2, SLC24A3, ST6GALNAC5, SUGCT, SYNPO, TFAP2A, TFAP2C, TGFB2, TNFSF4
